TG(22:4(7Z,10Z,13Z,16Z)/20:1(11Z)/20:5(5Z,8Z,11Z,14Z,17Z))
Homo sapiens, Harmonizome dataset HMDB Metabolites of Enzymes

Link: http://www.hmdb.ca/metabolites/HMDB54744
Set type: metabolite
Association: protein-metabolite associations by manual literature curation
Measurement: association by literature curation

Genes (34):
- APOA1 (apolipoprotein A1)
- APOA4 (apolipoprotein A4)
- APOA5 (apolipoprotein A5)
- APOB (apolipoprotein B)
- APOC3 (apolipoprotein C3)
- APOE (apolipoprotein E)
- CD36 (CD36 molecule (CD36 blood group))
- CEL (carboxyl ester lipase)
- CES1 (carboxylesterase 1)
- CETP (cholesteryl ester transfer protein)
- CPT1A (carnitine palmitoyltransferase 1A)
- CPT1B (carnitine palmitoyltransferase 1B)
- CPT2 (carnitine palmitoyltransferase 2)
- DGAT1 (diacylglycerol O-acyltransferase 1)
- DGAT2 (diacylglycerol O-acyltransferase 2)
- LIPA (lipase A, lysosomal acid type)
- LIPC (lipase C, hepatic type)
- LIPE (lipase E, hormone sensitive type)
- LIPF (lipase F, gastric type)
- LIPG (lipase G, endothelial type)
- LPL (lipoprotein lipase)
- MGLL (monoglyceride lipase)
- MOGAT1 (monoacylglycerol O-acyltransferase 1)
- MOGAT2 (monoacylglycerol O-acyltransferase 2)
- MOGAT3 (monoacylglycerol O-acyltransferase 3)
- MTTP (microsomal triglyceride transfer protein)
- P4HB (prolyl 4-hydroxylase subunit beta)
- PLB1 (phospholipase B1)
- PNLIP (pancreatic lipase)
- PNLIPRP1 (pancreatic lipase related protein 1)
- PNLIPRP2 (pancreatic lipase related protein 2 (gene/pseudogene))
- PNPLA3 (patatin like domain 3, 1-acylglycerol-3-phosphate O-acyltransferase)
- PNPLA4 (patatin like domain 4, phospholipase and triacylglycerol lipase)
- SLC27A1 (solute carrier family 27 member 1)
